Organism: Homo sapiens
Source: Harmonizome dataset HMDB Metabolites of Enzymes
Set type: metabolite
Association: protein-metabolite associations by manual literature curation
Measurement: association by literature curation

Genes (39):
B3GALT5 B3GNT5 CD1A CD1B CD1C CD1D CD1E CPTP GBA2 GBGT1 GLTP GLTPD2 GM2A GPAA1 LBP NPC2 PIGA PIGB PIGC PIGF PIGG PIGH PIGK PIGL PIGM
PIGN PIGO PIGP PIGQ PIGS PIGT PIGU PIGV PIGW PIGX PIGY PIGZ PLEKHA8 PLEKHA8P1

Set: Ganglioside GT1c (d18:0/24:0)
Link: http://www.hmdb.ca/metabolites/HMDB12002
